# primary autosomal recessive microcephaly 7

Organism: Danio rerio
Source: Alliance of Genome Resources disease annotations
Evidence codes: IEA electronic annotation

A primary autosomal recessive microcephaly that has material basis in homozygous or compound heterozygous mutation in the STIL gene on chromosome 1p33.

Associated genes (1):
- stil (STIL centriolar assembly protein): implicated via orthology, IEA based on STIL (Hsa)

Identifier: DOID:0070278
Synonyms: MCPH7; STIL-related condition
Parent terms: is a autosomal recessive primary microcephaly
